Organism: Mus musculus
Source: miEAA, miRTarBase mature

microRNAs (1):
- mmu-miR-362-5p

microRNA set: Tmub2
